GO term: L-ascorbic acid binding
Species: Mus musculus
Database: Gene Ontology annotations
Description: Binding to L-ascorbic acid, (2R)-2-[(1S)-1,2-dihydroxyethyl]-4-hydroxy-5-oxo-2,5-dihydrofuran-3-olate; L-ascorbic acid is vitamin C and has co-factor and anti-oxidant activities in many species.
Identifier: GO:0031418
Synonyms: L-ascorbate binding; vitamin C binding
Parent terms: is a vitamin binding; is a carboxylic acid binding; is a monosaccharide binding; is a heterocyclic compound binding
Aspect: molecular function
Evidence codes: IEA electronic annotation; ISO sequence orthology

Genes annotated directly (2):
- Plod1 (procollagen-lysine, 2-oxoglutarate 5-dioxygenase 1): enables, IEA; ISO
- Phyh (phytanoyl-CoA hydroxylase): enables, IEA; ISO

Genes annotated directly: enables, IEA (15):
- P3h2 (prolyl 3-hydroxylase 2)
- P4ha3 (procollagen-proline, 2-oxoglutarate 4-dioxygenase (proline 4-hydroxylase), alpha polypeptide III)
- Egln1 (egl-9 family hypoxia-inducible factor 1)
- P3h1 (prolyl 3-hydroxylase 1)
- Ogfod2 (2-oxoglutarate and iron-dependent oxygenase domain containing 2)
- Ogfod3 (2-oxoglutarate and iron-dependent oxygenase domain containing 3)
- Egln3 (egl-9 family hypoxia-inducible factor 3)
- Egln2 (egl-9 family hypoxia-inducible factor 2)
- P3h3 (prolyl 3-hydroxylase 3)
- Plod2 (procollagen lysine, 2-oxoglutarate 5-dioxygenase 2)
- Plod3 (procollagen-lysine, 2-oxoglutarate 5-dioxygenase 3)
- P4ha1 (procollagen-proline, 2-oxoglutarate 4-dioxygenase (proline 4-hydroxylase), alpha 1 polypeptide)
- P4htm (prolyl 4-hydroxylase, transmembrane (endoplasmic reticulum))
- P4ha2 (procollagen-proline, 2-oxoglutarate 4-dioxygenase (proline 4-hydroxylase), alpha II polypeptide)
- Ogfod1 (2-oxoglutarate and iron-dependent oxygenase domain containing 1)
